HOXD10 (Homo sapiens): relations recorded in curated interaction databases

HOXD10 interacts with CBL (BIND) [PMID 12234920, 15735736]; COPS3 (IntAct) [PMID 32814053]; CREBBP (BioGRID/HPRD) [PMID 11585930]; EGF (BIND) [PMID 15837620, 15950906]; EP300 (BioGRID) [PMID 11585930]; FOS (BIND) [PMID 15950906]; GEMIN2 (IntAct/BioGRID) [PMID 32296183]; GMNN (IntAct/HPRD) [PMID 14973489, 22615398]; GRB10 (BIND) [PMID 9506989]; GRB2 (BIND) [PMID 8887653, 15782189, 15782196]; HMGB1 (BioGRID) [PMID 8890171]; KLHL21 (BioGRID) [PMID 33961781]; MEIS1 (HPRD) [PMID 10523646]; MPND (IntAct) [PMID 32814053]; NCOR1 (BIND) [PMID 11359909]; NPW (BioGRID) [PMID 33961781]; PBX1 (HPRD) [PMID 10523646]; PIAS1 (IntAct) [PMID 32814053]; PTK2 (BIND) [PMID 11359909]; RASSF1 (IntAct) [PMID 32814053]; RCHY1 (BioGRID) [PMID 26496426]; RNF114 (BioGRID) [PMID 33961781]; RNF183 (IntAct) [PMID 32814053]; S100A2 (BioGRID) [PMID 33961781]; S100A7 (BioGRID) [PMID 26186194].
HOXD10 interacts with SERPINB4 (IntAct/BioGRID) [PMID 26186194, 28514442, 33961781]; SHC1 (BIND) [PMID 8887653]; SKIC8 (IntAct) [PMID 32814053]; STAT3 (BIND) [PMID 15950906]; TNFSF4 (IntAct) [PMID 33179750]; YWHAZ (BIND) [PMID 15225635].
HOXD10 is in a complex with GMNN (IntAct) [PMID 14681455, 14973489].